# FK506 binding

Organism: Candida tropicalis MYA-3404
Source: Gene Ontology annotations
Aspect: molecular function
Evidence codes: IEA electronic annotation

Binding to a 23-membered macrolide lactone FK506.

Genes annotated directly (1):
- CTRG_04346 (peptidylprolyl isomerase): enables, IEA

Identifier: GO:0005528
Parent terms: is a macrolide binding
